adult astrocyte-like glial cell
Drosophila melanogaster, Alliance of Genome Resources curated wild-type expression

Neuropil associated glial cell of the adult central nervous system that has a dendritic morphology and elaborates inside the associated synaptic neuropil (Awasaki et al., 2008). Their nuclei are found at synaptic neuropil surfaces and they extend branched filiform or lamelliform processes that pervade the neuropil (Hartenstein, 2011).

Identifier: FBbt:00047841
Synonyms: adult ALG; adult astrocyte; adult astrocyte-like neuropil associated glial cell; adult astrocytic glia; adult dendritic neuropil associated glial cell; adult reticular neuropil associated glial cell
Parent terms: is a adult neuropil glial cell; is a astrocyte-like glial cell
Child terms with annotated genes: adult central brain astrocyte-like glial cell (1); adult optic lobe astrocyte-like glial cell (4)

Genes expressed here (2):
- Gs2 (Glutamine synthetase 2): (adult stage, in situ reporter) PMID:29909983
- ITP (Ion transport peptide): (adult stage, in situ reporter) PMID:30799021

Further genes annotated to more specific terms (5):
Fic Gsc speck vkg w
